Disease: hereditary spastic paraplegia 56
Species: Danio rerio
Database: Alliance of Genome Resources disease annotations
Description: A hereditary spastic paraplegia that has material basis in mutation in the CYP2U1 gene on chromosome 4q25.
Identifier: DOID:0110808
Synonyms: autosomal recessive spastic paraplegia 56; autosomal recessive spastic paraplegia-56 with or without pseudoxanthoma elasticum; autosomal recessive spastic paraplegia type 56; CYP2U1-RELATED CONDITION; SPG56
Parent terms: is a autosomal recessive disease; is a hereditary spastic paraplegia
Evidence codes: IEA electronic annotation

Associated genes (1):
- cyp2u1 (cytochrome P450 family 2 subfamily U member 1): implicated via orthology, IEA based on CYP2U1 (Hsa)
